# negative regulation of T cell cytokine production

Organism: Sus scrofa
Source: Gene Ontology annotations
Aspect: biological process
Evidence codes: IEA electronic annotation

Any process that stops, prevents, or reduces the frequency, rate, or extent of T cell cytokine production.

Genes annotated directly: involved in, IEA (4):
- FOXP3 (forkhead box P3)
- HFE (homeostatic iron regulator)
- SLAMF1 (signaling lymphocytic activation molecule family member 1)
- SMAD7 (SMAD family member 7)

Further genes annotated to more specific terms (2):
- IFNB1 (interferon beta 1)
- TBX21 (T-box transcription factor 21)

Identifier: GO:0002725
Synonyms: down regulation of T cell cytokine production; down-regulation of T cell cytokine production; downregulation of T cell cytokine production; negative regulation of T lymphocyte cytokine production; negative regulation of T-cell cytokine production; negative regulation of T-lymphocyte cytokine production
Parent terms: is a negative regulation of T cell mediated immunity; is a negative regulation of cytokine production involved in immune response; is a regulation of T cell cytokine production
Regulates: negatively regulates T cell cytokine production
Child terms with annotated genes: negative regulation of T-helper 2 cell cytokine production (2)
